# MP_PROGRESSIVE_HAIR_LOSS

Organism: Mus musculus
Source: MSigDB 2026.2.Mm, Mammalian Phenotype Ontology

thinning of hair (coat) over time, usually in a defined pattern, until entirely gone with no recurrent growth

Members (8):
Cers4, Tmprss6, Hr, Gsdma3, Gli2, E2f2, Gk5, Scd1

Exact source: MP:0009004
